Organism: Mus musculus
Source: miEAA, GO Annotations indirect mature

microRNAs (1):
- mmu-miR-125b-5p

microRNA set: palmitoyl hydrolase activity (GO:0098599)
